Grk4
Mus musculus, miEAA, miRTarBase mature

microRNAs (5):
mmu-miR-1930-5p, mmu-miR-1931, mmu-miR-30e-5p, mmu-miR-3113-5p, mmu-miR-328-3p
